# ribosylnicotinamide kinase activity

Organism: Drosophila melanogaster
Source: Gene Ontology annotations
Aspect: molecular function
Evidence codes: IBA biological aspect of ancestor; IDA direct assay

Catalysis of the reaction: beta-nicotinamide D-riboside + ATP = beta-nicotinamide D-ribonucleotide + ADP + H+.

Genes annotated directly (1):
- CG12016 (uncharacterized protein): enables, IDA PMID:36476387; IBA

Identifier: GO:0050262
Synonyms: nicotinamide riboside kinase activity
Parent terms: is a kinase activity; is a phosphotransferase activity, alcohol group as acceptor
